# primary miRNA binding

Organism: Macaca mulatta
Source: Gene Ontology annotations
Aspect: molecular function
Evidence codes: IBA biological aspect of ancestor; IEA electronic annotation

Binding to a primary microRNA (pri-miRNA) transcript, an RNA molecule that is processed into a short hairpin-shaped structure called a pre-miRNA and finally into a functional miRNA. Both double-stranded and single-stranded regions of a pri-miRNA are required for binding.

Genes annotated directly (1):
- DGCR8 (DGCR8 microprocessor complex subunit): enables, IEA; IBA

Genes annotated directly: enables, IEA (8):
- DDX5 (DEAD-box helicase 5)
- DROSHA (drosha ribonuclease III)
- EZH2 (enhancer of zeste 2 polycomb repressive complex 2 subunit)
- PUS10 (pseudouridine synthase 10)
- SMAD1 (SMAD family member 1)
- SRF (serum response factor)
- SRSF3 (serine and arginine rich splicing factor 3)
- STAT3 (signal transducer and activator of transcription 3)

Identifier: GO:0070878
Synonyms: pri-miRNA binding; primary microRNA binding
Parent terms: is a RNA binding
